Organism: Rattus norvegicus
Source: Gene Ontology annotations
Aspect: biological process
Evidence codes: IBA biological aspect of ancestor; IDA direct assay; IMP mutant phenotype; ISO sequence orthology; ISS sequence or structural similarity

Genes annotated directly (10):
- Arl6ip5 (ARF like GTPase 6 interacting protein 5): acts upstream of or within negative effect, ISO
- Psen1 (presenilin 1): acts upstream of or within positive effect, ISO
- Slc1a2 (solute carrier family 1 member 2): acts upstream of or within, IDA PMID:15187084; ISO | involved in, ISS; IBA; ISO
- Ntsr1 (neurotensin receptor 1): involved in, IDA PMID:12123836
- Slc7a11 (solute carrier family 7 member 11): acts upstream of or within, ISO
- Slc1a6 (solute carrier family 1 member 6): involved in, IDA PMID:26690923; ISO
- Grm1 (glutamate metabotropic receptor 1): acts upstream of or within, ISO
- Slc1a3 (solute carrier family 1 member 3): acts upstream of or within, ISO | involved in, IMP PMID:1279699; ISS; IBA; ISO
- Lrrc15 (leucine rich repeat containing 15): acts upstream of or within, ISO
- Slc1a1 (solute carrier family 1 member 1): acts upstream of or within, ISO | involved in, ISS; ISO

Further genes annotated to more specific terms (2):
Cln8, Kcnj10

GO term: L-glutamate import across plasma membrane
The directed movement of L-glutamate from outside of a cell, across the plasma membrane and into the cytosol.
Identifier: GO:0098712
Synonyms: L-glutamate import into cell; L-glutamate(1-) import into cell
Parent terms: is a L-glutamate transmembrane transport; is a amino acid import across plasma membrane
Child terms with annotated genes: glutamate reuptake (2)
